progesterone secretion (GO:0042701)
Homo sapiens, miEAA, GO Annotations indirect mature

microRNAs (51):
- hsa-miR-548j-5p
- hsa-miR-6867-5p
- hsa-miR-548ay-5p
- hsa-miR-6811-3p
- hsa-miR-548o-5p
- hsa-miR-675-3p
- hsa-miR-10b-5p
- hsa-miR-548z
- hsa-miR-3121-3p
- hsa-miR-3065-5p
- hsa-miR-3973
- hsa-miR-548h-3p
- hsa-miR-548ar-5p
- hsa-miR-548ac
- hsa-miR-548d-5p
- hsa-miR-548bb-3p
- hsa-miR-218-5p
- hsa-miR-223-5p
- hsa-miR-548bb-5p
- hsa-miR-548c-5p
- hsa-miR-548y
- hsa-miR-548am-5p
- hsa-miR-4728-3p
- hsa-miR-31-3p
- hsa-miR-574-5p
- hsa-miR-548ab
- hsa-miR-548ad-5p
- hsa-miR-214-5p
- hsa-miR-6514-3p
- hsa-miR-5688
- hsa-miR-548au-5p
- hsa-miR-548ap-5p
- hsa-miR-548d-3p
- hsa-miR-4789-5p
- hsa-miR-548w
- hsa-miR-548ae-5p
- hsa-miR-548as-5p
- hsa-miR-8075
- hsa-miR-548aq-5p
- hsa-miR-495-3p
- hsa-miR-548i
- hsa-miR-548t-3p
- hsa-miR-6768-5p
- hsa-miR-548aa
- hsa-miR-559
- hsa-miR-548ap-3p
- hsa-miR-548ak
- hsa-miR-548b-5p
- hsa-miR-548a-5p
- hsa-miR-548h-5p
- hsa-miR-148b-3p
